Organism: Homo sapiens
Source: Enrichr library Rummagene transcription factors
Set type: gene sets mined from supplementary tables of open-access papers
Resource: https://rummagene.com/

Genes (198):
PSG1, CEACAM1, CFD, SOX8, TAT, ESRRB, NECAB2, SLCO2B1, NRXN2, FOXI2, KCNJ18, FOXC2, PAX2, CEACAM6, SORL1, CHRD, NFATC2, CRTAM, TFAP2C, ADRA2C, TJP3, JPH4, IGSF21, FGF3, COX6B2,
GRTP1, MARVELD3, CBFA2T3, ZDHHC11B, PLA2G10, ANO1, POU5F1B, SLC46A2, PLK5, MAB21L4, ABLIM2, BSPRY, EFR3B, L1CAM, MYBPC2, SHISAL1, LIM2, PSG3, FGR, SMIM24, MAL2, DNMT3L, MLXIPL, USH1C, FXYD6,
CD164L2, CEACAM5, EEF1A2, CKMT1B, HBA1, MYOD1, CACNA1I, NOD2, RBFOX3, COL23A1, ELFN1, FXYD6P3, CDHR2, NKX6-2, SLIT1, FFAR4, NOTUM, TNFRSF8, SLC6A6, TDRD9, NUP210, LCN12, SGCA, HBA2, RAP1GAP2,
POU5F1, ARTN, KCNK9, FIBCD1, SCUBE1, JPH2, CALML5, ATG9B, PHACTR3, TPO, SBK3, TNNI3, CXCL14, DEGS2, COL17A1, SBSN, ADGRA1, DTX1, PSG7, CKMT1A, TECTA, ESRP1, FA2H, LYPD2, SCNN1B,
MCF2L, ANKRD24, KLK10, ANO9, RIMS4, PDE9A, KLF4, RSPO4, CAMSAP3, FEV, PSTPIP1, ASCL2, TPPP, KCNC1, TMC8, RAP1GAP, SLC9A3, MEF2B, GPR37L1, KCNH2, NTRK3, CNTFR, ADGRB1, KCND3, TH,
UNC5A, TMC6, KCNJ12, LAMC2, TRH, IL11, ABCC8, ATP8B3, ELN, FGF19, NCAN, GRID1, ERBB3, CLDN4, MAFA, PPFIBP2, PSG9, ATP2C2, CELF5, TMPRSS9, MYO7B, AP1M2, MATK, ARHGAP8, NTSR1,
WNT6, NOS3, TM4SF19, ITGAX, NEURL1, ENTREP2, CDH1, CRB3, NOVA2, PSG6, HMCN2, SLC5A5, GZMM, KLC3, IRX4, CHRNA4, BORCS8-MEF2B, PSG4, CHRNA3, WNT7B, SPNS2, DCHS1, GRM2, CEACAM7, MUC2,
NGEF, ATP1A3, ZDHHC11, PSG8, B3GNT3, TNNT3, COL11A2, ONECUT3, AIRE, FLT4, KRT16, CRYBA2, NPTX1, OLFM1, ATP2A3, AJAP1, OTOF, PSAPL1, ARC, TFCP2L1, LDLRAD4, SLC38A8, CAMK2B

Set: PMC9391581-mmc5.xlsx-KLF4 K409Q Vs GFP-gene Name KLF4
Study: PMC9391581
